NCIH2066
Homo sapiens, Harmonizome dataset CCLE Cell Line Gene Mutation Profiles

disease: small cell lung cancer; adenocar- cinoma; squamous cell carcinoma (Cell Line Ontology, CLO_0008044)

Set type: cell line
Association: gene-cell line associations by mutation of gene in cell line
Measurement: gene mutation by hybrid capture sequencing

Genes (111):
CACNA1F, NAV3, AGAP2, MTOR, ABL2, TP63, TAOK1, CEP43, SLC14A1, RICTOR, MAPK14, RPS6KA2, CACNB2, WHR1, NR3C1, NCOA1, FLT4, DAPK1, MAML2, SERPINB4, RET, SRPK1, MAP3K1, COQ8A, AKAP9,
ROS1, NFKB1, EPS15, CSF1R, SACS, HIP1, PRKDC, NCOA2, RPS6KA5, KMT2C, HDAC4, ETV1, NPR1, LRP1B, LRP6, ADAM28, FANCM, NR1H2, FLNC, LMNB2, CSMD3, LRRK2, UNC13C, MAML3, ITPR2,
GUCY2C, EPHA6, NFIA, COA3, PAX3, PIK3C2G, AKAP12, ABCC3, CSNK1G2, CLTCL1, NPAP1, CDK13, TP53, NBN, OLFM4, MAP3K21, FGFR3, HIF1A, FLI1, PLD1, ALPK2, IL6ST, NCAM1, RIPK4, HNF1A,
TRIO, EIF4E, MCF2, ATM, JAK1, SPEG, ILK, PMS1, MAP3K14, ADAM17, LIFR, RPS6KL1, CNTN5, VDR, NEK3, PKN2, KLK7, PGGT1B, MSH3, FN1, LRGUK, PPP1R3A, BTK, STK25, HIPK1,
SLC6A8, ORMDL3, AURKC, OBSCN, WRN, GLI3, STK38L, VEGFC, TTN, ARNT, GRIA3
